# rDNA binding

Organism: Xenopus laevis
Source: Gene Ontology annotations
Aspect: molecular function
Evidence codes: IEA electronic annotation

Binding to a DNA sequence encoding a ribosomal RNA.

Genes annotated directly (1):
- dhx33.L (DEAH-box helicase 33 L homeolog): enables, IEA

Identifier: GO:0000182
Synonyms: ribosomal DNA binding
Parent terms: is a sequence-specific double-stranded DNA binding
